Organism: Drosophila melanogaster
Source: Gene Ontology annotations
Aspect: biological process
Evidence codes: IBA biological aspect of ancestor; IGI genetic interaction; IMP mutant phenotype

Genes annotated directly (3):
- Zip42C.1 (Zinc/iron regulated transporter-related protein 42C.1): involved in, IGI with Zip42C.2 PMID:24063361; IBA
- Zip42C.2 (Zinc/iron regulated transporter-related protein 42C.2): involved in, IGI with Zip42C.1 PMID:24063361; IBA
- Zip71B (Zinc/iron regulated transporter-related protein 71B): involved in, IMP PMID:28196538; IBA

Genes annotated directly: involved in, IBA (4):
Zip89B, Zip88E, foi, Zip48C

GO term: zinc ion import across plasma membrane
The directed movement of zinc(2+) ions from outside of a cell, across the plasma membrane and into the cytosol.
Identifier: GO:0071578
Synonyms: zinc II ion plasma membrane import; zinc II ion transmembrane import; zinc import; zinc ion import into cell; zinc uptake
Parent terms: is a zinc ion transmembrane transport; is a inorganic cation import across plasma membrane
